absent epididymal fat pad
Mus musculus, Mouse Genome Informatics, Mammalian Phenotype annotations of single-gene genotypes

absence of the encapsulated adipose tissue associated with the epididymis

Identifier: MP:0008901
Synonyms: absent periepididymal fat pad
Parent terms: is a abnormal adipose tissue amount; is a abnormal epididymal fat pad morphology

Genes whose perturbation gives this phenotype (1):
- Psip1 (PC4 and SFRS1 interacting protein 1): Psip1<Gt(betageo)1Hgs>/Psip1<Gt(betageo)1Hgs> PMID:16980622
